Disease: Autosomal Recessive Peripheral Neuropathy with or without Impaired Intellectual Development
Species: Homo sapiens
Database: Rat Genome Database disease ontology annotations
Description: An early childhood-onset neurologic disorder characterized by slowly progressive distal motor impairment resulting in gait difficulties, often with loss of ambulation, and difficulties using the hands in most patients. (OMIM)
Identifier: DOID:9002421
Synonyms: MCM3AP-RELATED CONDITION; MCM3AP-RELATED DISORDERS; PNRIID
Parent terms: is a autosomal recessive disease; is a intellectual disability; is a neuropathy
Evidence codes: IAGP association of genotype and phenotype

Genes annotated directly (2):
- MCM3AP (minichromosome maintenance complex component 3 associated protein): IAGP from ClinVar; IAGP from OMIM; IAGP from ClinVar PMID:17576681; 2 more
- PNPLA7 (patatin like domain 7, lysophospholipase): IAGP from ClinVar PMID:25741868
